Organism: Mus musculus
Source: MSigDB 2026.2.Mm, GO biological process

Members (5):
- Eef1a2 (eukaryotic translation elongation factor 1 alpha 2)
- Nrbf2 (nuclear receptor binding factor 2)
- Rb1 (RB transcriptional corepressor 1)
- Rbl1 (RB transcriptional corepressor like 1)
- Rbl2 (RB transcriptional corepressor like 2)

Set: GOBP_REGULATION_OF_LIPID_KINASE_ACTIVITY
regulation of lipid kinase activity
Exact source: GO:0043550
